# HADHA

Organism: Homo sapiens
Source: miEAA, NPInter mature

microRNAs (2):
- hsa-miR-615-3p
- hsa-miR-877-3p
